# erythropoietic

Organism: Homo sapiens
Source: Harmonizome dataset GeneRIF Biological Term Annotations
Set type: biological term
Association: gene-biological term associations from literature-supported statements describing functions of genes
Measurement: association by literature curation

Genes (16):
ALAS2, CYP19A1, ENG, EPO, FECH, FLVCR1, GATA1, HAMP, MIR503, OPA1, PRL, SLC25A37, TERT, TGFB1, UROS, ZFPM1
